Gene set: PMC9314400-41467 2022 31950 MOESM8 ESM.xlsx-CC SMC non-DM DEGs-Unnamed 0 DMPK
Species: Homo sapiens
Database: Enrichr library Rummagene kinases
Study: PMC9314400
Set type: gene sets mined from supplementary tables of open-access papers
Resource: https://rummagene.com/

Genes (808):
EIF4B, PHF3, GAS6, ITGA6, S100A4, GBP1, PNN, GNA11, STEAP4, CDKN1C, BLVRB, ZFHX3, ELN, NSA2, CCND1, PSME2, PDE5A, PHF5A, PALMD, CD34, LIMA1, NAP1L1, COXFA4L2, DGKH, CDC42EP4,
SLIT3, FDFT1, DENND2B, RNF24, STC1, SPARCL1, INPP1, ID4, PNISR, ARHGEF10, AKR1C2, PTK2, AKAP13, SFRP1, TIMP2, NPM1, TCEAL1, SOCS3, CPNE2, ADGRA2, ID2, GBP2, ADCY5, PSME1, MYCBP2,
AKR1C1, MICOS10-NBL1, ADH1B, ODC1, SPOCK3, NPDC1, RPS27, RPS19, ZC3H11A, GBP3, NUAK1, MYL9, SH3BP5, HES1, MINDY2, TIMP3, SPATS2L, FSTL1, RPS15A, PDLIM1, FRZB, KLHL23, TNC, CD79B, ISYNA1,
INAFM1, COL1A1, SHROOM3, PLCE1, MXRA8, MT-ND4, ABCA6, GSTM1, NRP1, NR4A1, ANG, CLU, KMT2E, CNTFR, RPS21, NEURL1B, BMPER, LGI4, PALM, HSP90AB1, RAB34, EIF5B, GAS1, P2RX1, FXYD6,
CD74, PRRX1, ARRDC3, BDH2, TMTC1, RPL22, DLX5, H3-5, TPM1, CAV1, DOK5, SP100, APOC1, IFI44L, NOVA1, MT-CO1, LMOD1, ALKAL2, CILP, ARGLU1, FILIP1L, CHST7, H4C11, ITGA8, CCN2,
ACAN, CFLAR, TACC1, PBXIP1, LMO4, PCDH7, PCNX4, ADGRL4, LTBP3, PTGR1, H4C1, MMRN2, LUM, TPT1P8, NOTCH3, RPS26P11, RPS23, NFIL3, YPEL3, BST2, PDK4, CAVIN2, CRIM1, PTEN, PSMA2,
CAV2, HNRNPA1L2, WFDC1, H4C6, NFE2L2, S100A10, OGN, EGFL7, TRIM56, UACA, NEDD9, HNRNPCL1, OSTN, PTP4A3, FLT1, AR, TSC22D1, SCARA3, PRRX2, TCF4, FNBP1, KLF9, GRN, PITX1, PPP1CB,
TRIB1, SLC7A2, RPS9, PLAT, PRDM6, SNAI2, SESTD1, GLT8D2, H4C12, GADD45G, RPS15, N4BP2L2, COX7A1, IFI27L2, SESN3, FN1, DDIT4, RHOB, MYH10, IER5L, EMP1, DBI, COMP, HSP90AB3P, TOMM7,
RARA, HSPA1B, MZT2A, MRC2, PKIG, RHOC, BRI3, CSRP2, TMEM176B, RASIP1, XAF1, SMARCD3, CDH3, COL15A1, CXXC5, UBA52, ATP1B1, LRATD1, TNFAIP6, H4C3, ECRG4, SRGN, CYP1B1, PPP1R14A, EMCN,
BTG2, ANKDD1A, CTHRC1, MAFF, MCL1, TNS1, HLA-DRB1, ADD3, GPX3, TGFBR2, GLIPR2, NR4A2, CEBPB, MZT2B, TJP2, PPDPF, PIGP, CPM, CAT, HIGD1A, FBLN5, TSC22D3, IGF1, CLSTN2, COL18A1,
PRKAR2B, GSTM5, TFF3, TMEM100, MFGE8, IFIT1, SORBS2, RERGL, H4C8, ARHGEF17, TLE4, AMIGO2, TGM2, ZFP36L1, RBM3, NFKBIZ, RPS8, CABIN1, NDRG1, PHLDA2, TPGS1, GIMAP7, ZNF503, SLC40A1, TNFAIP3,
RSRP1, HNRNPA1, UTRN, SEC61B, ACTC1, SAMD11, MGLL, TBL1XR1, MT-CO3, ANGPTL1, CASQ2, TPM2, CYGB, ETS2, RGCC, CLEC14A, NCOA7, RPL36A, HBD, PODN, FOS, RPL37, LRRC17, CSRNP1, ABCA8,
RPL7A, C1RL, TCEAL3, PMEPA1, RPL19, H4C14, NFKBID, RGS5, CCNL1, ZFHX4, FKBP5, RUNX1T1, DNAJA1, TCN2, JUNB, TRIP11, ABCG2, RNASE1, ROMO1, NFIX, VASN, ENDOD1, MEF2C, SERBP1, RASD1,
RPL5, TMSB10, SYNPO2, RAMP3, BCL6, LAPTM4A, CRLF1, TSPAN8, SLC25A4, PTPRG, RPL9, PRRC2C, H3-3A, SERTAD1, PDLIM2, RPS13, PDLIM4, ADM, HEXIM1, SFRP2, SERPINF1, MARCKSL1, HSPB6, PPM1L, PDLIM3,
NDRG2, TEK, SCARA5, ANXA5, SLC25A37, HNRNPCL2, THBD, MCAM, HNRNPCL4, ZFAND5, SORBS3, MATN2, CKLF, FXYD6P3, CD200, PRCP, S100A13, CCZ1, NRGN, MTUS1, TCEAL5, PPFIBP1, EZR, CD63, HYCC1,
NUDT4, C1R, PHIP, SF1, NFKBIA, H4C5, GATD3, CD9, GASK1B, TINAGL1, ALDH2, VWF, KANK2, IL6ST, FBLN1, SLC2A14, MDFIC, TIPARP, DKK3, CD82, VMP1, RPS3, PLP2, EIF3L, RPL35A,
CALCRL, MT-ND1, DHRS7, CTSK, CCDC3, KRTCAP2, RPL21, MGST1, RAMP2, HLA-DRB4, CHMP1B, SOD3, SERPINE1, LRRFIP1, MRPL34, APOLD1, SRD5A2, DDX5, GOLGB1, ADAM15, RPS3A, RPL18A, EDNRA, IGFBP2, ITM2A,
MPDZ, APOE, SLITRK4, DEPP1, H4C9, YBX3, COL3A1, STAT3, TNRC6B, IGFBP7, LAMA2, RPS14, KCNAB1, RPL24, MT2A, SAT1, RPL23A, MGST2, RPS12, MAF, MMRN1, GOLGA4, IFRD1, TPPP3, HNRNPC,
FILIP1, HEBP1, AIF1L, EHD4, PERP, EPHA3, CXCL12, ANGPT1, CITED2, SDCBP, GNG11, TPD52L1, TTLL7, CLDN5, ITM2B, CCNG2, MYADM, CHD3, TSPAN5, PMP22, RPL34, RHOBTB3, FAU, UBXN1, GCC2,
ABLIM1, CRTAP, RPL36AL, GLUL, LGALS3BP, MRGPRF, H2AZ2, ZEB2, ANAPC11, ITIH5, LHFPL6, RPS29, LMNA, SELENOP, PECAM1, CEBPD, TDO2, SETBP1, BHLHE40, SLC12A2, ZBTB16, OSR2, RPL38, NET1, PLAU,
COL6A3, NKTR, H4C2, PQBP1, BORCS7, MAML2, TGFB1I1, SRPX, INTS6, MT1X, SLPI, FBLN7, OSR1, ABCC9, CD93, HNRNPA1L3, VAPA, EIF3K, BMP5, MYOC, DCN, SCUBE2, EGR1, HSD11B1, VAMP5,
CFH, MT-CO2, VCL, MXI1, FOSB, EEF1B2, RPL3, ANP32B, KANK3, ARPC2, AKAP12, ADH1C, PGAM2, RSL1D1, TAMALIN, TMEM176A, PGAM1, BRD2, PHLDB1, MT-ND3, HMCN2, EGR3, CXCL14, PLA2G2A, NEXN,
WFDC2, CYBA, DES, PER1, RBMS3, RPL10A, CD46, COL4A1, DOCK4, RPL37A, BCAM, PLPP3, LIFR, ABHD14B, TM4SF1, MDK, HLA-DRB3, PRSS23, IFI27, HBB, H4C15, MGP, STXBP6, H4C4, RPL13,
CRELD1, UAP1, PFDN5, RAB11A, ADGRF5, EPS8, RPSA, ESAM, SLC2A3, BBX, RPL32, NHERF2, IMPDH2, NOSTRIN, TAGLN, SYT1, IGF2, CNN1, JUND, COXFA4, KCNA5, HS3ST1, EFR3A, DUSP1, DDAH2,
SERPINB1, TXNIP, RPL18, ANO1, CFD, NACA, MYH9, ZC3H11B, RPL30, FBLIM1, UBC, GADD45A, SIVA1, FHL1, FTL, AKR1C3, MT-CYB, CEMIP2, ANXA1, SPRY2, RPL37AP8, PXDC1, KLF4, ADAMTS1, UBALD2,
ALDH1A2, IFIT1B, TPT1, CDK2AP2, FAM107A, CSRP1, ADH1A, DEFB1, ATP5MJ, TUBA1A, RPL36, ZFP36, PSAP, ATP2B1, CRTAC1, GPRC5C, IGFBP4, FGF7, MT-ATP8, JAG1, MFAP5, PLN, PTN, FOXC2, LOXL1,
RGS16, CMTM3, EEF1D, TNS2, LY6E, SIRAL2, ACTB, SCN1B, RBP7, SMOC1, HTRA1, RAPGEF5, DPYSL2, CAB39L, RPL15, IGFBP5, CAVIN3, PGAM4, PLPP1, JMJD1C, NR1D1, PLS3, MT-ND2, SLC38A2, TSHZ2,
FXYD5, NHLRC3, H4C13, CCND3, TFPI, HYAL2, NCS1, MAMDC2, CCZ1B, ATF3, PODXL, SNCG, HOOK1, RPS27A, DYNLT1, S100A6, COL6A1, ARHGAP29, EGR2, TSPAN3, KLF6, CHCHD2P9, RPS7, CHMP5, RPS24,
CSGALNACT1, GSN, CCN5, PLXDC2, CHCHD2, RPL26L1, WSB1, RPS10, NR2F2, SPEG, FMO2, TNRC6C, CHD9, ARL4A, RPS26, PDGFRA, EMP2, NBL1, FMOD, RPL26, SUSD2, F10, MAP1B, DUSP6, CCN1,
CD81, NFIC, HSPA8, BOC, COL14A1, TPM3, IFI27L1, TJP1, HSD17B6, DDX17, SAP18, LEPR, NOP53, SELENOM, OAF, C3, TBX2, RPS11, IPO9, RPS4X, CIRBP, FHL5, PTGDS, PGM5, BEX4,
RARRES2, HSPB8, H4C16, DAAM1, COPZ2, MAFB, MAGED2, CLIC5, ANGPT2, RND3, SCRG1, SYNE2, RPSA2, CPE, DHRS3, PGF, RPL14, CD44, TMEM181, PI16, PNCK, DUSP5, HAGH, H1-10, RPL39,
UBE2B, CHD4, FBN1, AKR1C4, KLF2, SOX18, FGF10, RPS16, TSPAN7, RPLP1, CRIP1, LGALS3, IRF2BP2, LGALS1, RRAD, ICAM2, CDKN1A, APOD, PTGS2, DSTN, RPL27A, ENTPD1, COL5A2, DDIT4L, TMEM47,
GUCY1A1, SORBS1, MT-ATP6, RPL27, PLXND1, HLA-DRB5, RARRES1, MT-ND5
